adult T-cell leukemia/lymphoma
Drosophila melanogaster, Alliance of Genome Resources disease annotations

A T-cell acute leukemia that results in abnormal increase of lymphocytes, derives from T-cells, has material basis in human T-cell leukemia virus type 1 (Deltaretrovirus priTlym1), which is transmitted by sexual contact, transmitted by contaminated needles used by intravenous-drug users, and transmitted by breast feeding. The infection results in formation of skin lesions.

Identifier: DOID:0050523
Synonyms: acute T-cell leukemia lymphoma, HTLV I associated; adult T-cell leukemia; Adult T-cell leukemia/lymphoma (HTLV-1 positive); adult T-cell leukemia-lymphomas; adult T-cell leukemias; ATLL
Parent terms: is a T-cell acute lymphoblastic leukemia; is a viral infectious disease
Evidence codes: IEA electronic annotation

Associated genes (7):
- hop (hopscotch): implicated via orthology, IEA based on JAK3 (Hsa)
- Myb (Myb oncogene-like): marker via orthology, IEA based on MYB (Hsa)
- HLH3B (Helix loop helix protein 3B): implicated via orthology, IEA based on TAL2 (Hsa)
- C15 (C15): implicated via orthology, IEA based on TLX1 (Hsa)
- N (Notch): implicated via orthology, IEA based on NOTCH1 (Hsa)
- FoxP (Forkhead box P): marker via orthology, IEA based on FOXP3 (Hsa)
- p53 (p53): implicated via orthology, IEA based on tp53 (Dre)
